Gene list: Gefitinib
Species: Homo sapiens
Database: Enrichr library MAGMA Drugs and Diseases
Set type: genes mapped to variants associated with a trait
Resource: https://github.com/nybell/drugsets/tree/main/DATA/GENESETS

Genes (68):
ABCB1 ABCG2 AXL BLK BRAF BRSK1 CAMK2D CAMK2G CEACAM5 CHEK2 CRKL CSNK1D CYP2C9 CYP2D6 CYP3A5 EGFR EMP1 ERBB2 ERBB3 ERBB4 FGFR1 FGFR2 FLT4 FRK GMNN
HCK HIPK4 IGF2 IKBKB IKBKE IRAK1 IRAK4 KRAS LCK LIMK1 LYN MAP3K1 MAP4K4 MAP4K5 MAPK10 MAPK14 MAPK8 MAPK9 MAPT MET MINK1 MKNK2 NFKBIA NFKBIB NR1H2
NRAS PBK PDGFRA PHKG2 PIK3CA PIM1 PIM3 PRKD2 PRKD3 PTEN RELA SIK2 SIRT2 SLK SMO TAB2 TNK2 YES1
